# central pontine myelinolysis

Organism: Rattus norvegicus
Source: Rat Genome Database disease ontology annotations
Evidence codes: ISO sequence orthology

A demyelination disease that is characterized by severe damage to the myelin sheath of the pons' nerve cells and has symptom acute paralysis, has symptom dysphagia, and has symptom dysarthria.

Genes annotated directly (2):
- Aqp4 (aquaporin 4): ISO PMID:24252214
- Aqp1 (aquaporin 1): ISO PMID:24252214

Identifier: DOID:636
Synonyms: central pontine myelinoclasis; extrapontine myelinoclases; extrapontine myelinoclasis; extrapontine myelinolysis; osmotic demyelination syndrome
Parent terms: is a demyelinating disease; is a Metabolic Brain Diseases
